NKX2-6 (NK2 homeobox 6)
Homo sapiens, ChEA3 tissue library, other lower GI

Content: genes co-expressed with the factor in samples of this tissue

Co-expressed genes (300):
HAUS4P1, RP11-360A9.3, RP11-96F8.1, MCCD1P2, OR7E159P, RP11-178A10.3, KRTAP2-4, RP11-113C12.8, NDUFA5P9, FXYD6P2, RP11-740D6.3, OSBPL9P2, OR4F2P, RPSAP73, OR6J1, RP11-93I21.2, RBM48P1, RP11-648M2.1, RPL17P2, COX5AP2, MTND4LP19, RPS23P9, RP11-1112G13.3, ATP5F1AP8, AC024082.4,
RP11-10F11.4, RP11-216P16.4, BCAR1P1, AC079395.1, CTD-2509G16.1, RP4-607J2.1, OR52P1, RP11-760D2.7, OR7E105P, RP11-640N20.5, RP11-521D12.4, NENFP2, RP11-639F1.1, DEFA9P, FTLP19, CTC-503J8.2, MTND6P10, RP11-986E7.2, KRT18P35, RP11-404K5.3, TRBJ2-4, RP11-597A11.3, RP11-536C10.19, AC068724.1, RP11-82H13.2,
RP11-310A13.2, CTB-88F18.3, AC006960.5, RPL7AP57, GTF3AP1, NF1P8, RP11-510N19.2, RP11-796L2.1, RP11-857B24.3, CTB-55P19.1, FERD3L, RP11-852E15.1, AJ239318.1, FAM90A18, FAM90A19, MTCYBP31, CEACAMP9, RP11-728C8.1, COX6B1P6, MTATP6P14, CTC-507E2.2, RP11-191A15.2, MRM3P2, RP11-411B10.5, PHB1P10,
RP11-160C18.4, BCAR1P2, RP11-641A6.8, RP5-862K6.4, RP11-96A1.4, OSTCP5, DDX39AP1, OR2AG2, RP11-305F5.2, SPATA31D2P, RP11-41L14.1, RP11-815I9.3, RP11-790J24.2, RP11-632K20.8, RP11-384C12.1, RP11-252C24.2, OR7L1P, NF1P3, RP11-321C24.4, HNRNPA1P19, CTD-2132H18.3, BHLHE23, BARHL1, OR5BN2P, AC007064.29,
AC016694.2, BNIP3P2, COTL1P1, GCNT1P5, MTCYBP1, MTCYBP20, OR10AG1, OR10U1P, OR2Y1, OR5BE1P, RP11-26C10.1, RP11-655G22.2, OR4L1, OR11K2P, OR5F1, RP11-107P7.2, OR10R3P, CTD-2057J6.2, OR51C4P, OR5AM1P, RP11-413E1.2, HIGD1AP10, OR1AA1P, RP11-696N14.3, CTB-1144G6.5,
OR5M13P, ELOCP20, RP11-769N21.2, SRGNP1, KRTAP10-13P, AC005777.3, CYCSP43, RAB28P4, STSP1, RP11-753E22.2, RP11-583F24.6, BSPH1, UBE2V1P3, MTATP6P4, SNX33P1, XXBAC-BPG299F13.15, SOX5P1, CICP7, RP11-351N4.4, RP11-485O14.1, MAGEB5, TAB3P1, MSANTD2P1, FAM166AP7, RP11-186O14.7,
HNRNPDP2, AC012671.2, CST9, RNF10P1, MRPS21P2, CNN2P6, TUBB7P, RP11-25C15.1, FAM8A3P, NF1P11, HNRNPFP1, OR10D5P, EI24P1, RP11-536C10.11, HSPA8P20, HPRT1P3, RNF19BPY, TRMT112P2, RP11-447E20.1, OR2W5, AP000860.2, RSL24D1P2, RP11-690C23.3, RP11-6B19.3, AP000350.7,
OLFML2A, RP11-66B24.3, OR51A1P, RP11-133N21.12, RFKP1, RP11-746P2.5, RP11-206L10.17, RP11-1J4.1, RP11-61K20.1, DNM1P33, RP11-157L10.1, RP11-107C10.1, CTD-2533K21.1, OR2BH1P, OR2P1P, CYCSP42, C1QBPP2, DEFB115, AC139085.2, RP13-685P2.8, DNM1P49, KRT125P, NPS, RP11-114H7.3, RP11-21I4.4,
RP11-244C20.2, RP11-2L13.1, SEPTIN7P4, TTC39CP1, RPL37P4, OR7E43P, CTD-2060F24.1, CRB3P1, SDHDP1, RP11-747E23.1, BORCS8P1, FTH1P14, OR52R1, CTC-360J11.5, RP5-908D6.1, UQCRHP3, VTA1P2, DUX4L33, CH507-42P11.2, RP11-58A17.2, RP11-328L11.1, HSPA8P13, IGKV3OR22-2, OR4A11P, OSBPL9P3,
RP11-1072N2.4, RP11-593P24.4, RP11-5P18.3, VN2R9P, RP11-51E20.1, PRPS1P1, UBFD1P1, RPLP0P7, GPATCH11P1, SLC25A6P1, BRWD1P1, OR5BC1P, HIGD1AP3, TRAJ25, CTD-2351A8.1, FAM90A27P, AC008834.2, OR9G9, PPIAP27, RP11-326K13.2, RP11-617O8.1, RP11-646E18.3, TRAPPC2P4, BP-2168N6.3, CD24P2,
CTC-280C13.1, PIGQP1, TPRX1P1, RP11-312B18.1, OR52E8, RP11-64C12.9, NPAP1P6, OR2AF1P, ELL2P4, RPEP5, MTND1P30, RP6-191P20.3, NIFKP2, NIPA2P5, PTP4A1P4, AC068135.1, NANOGP10, AC009477.7, AC009500.2, AC018880.1, ARAFP3, BCAS2P3, BOLA3P2, C1QL1P1, CBX1P5,
CTB-10G5.1, CTD-3187F8.12, FTLP18, KRTAP13-5P, KRTAP20-1, LELP1, MAGEB6B, MORF4L1P6, MTND5P41, NMS, NTF6B, OR10AF1P, OR12D1, OR1M4P, OR4A16, OR4A45P, OR4K12P, OR4K3, OR4K4P, OR5M1, OR6C7P, OR7C2, PCNPP2, PGBD4P4, PSMB7P1
